# JHOS4

Organism: Homo sapiens
Source: Harmonizome dataset CCLE Cell Line Gene Mutation Profiles
Set type: cell line
Association: gene-cell line associations by mutation of gene in cell line
Measurement: gene mutation by hybrid capture sequencing

A immortal human ovary-derived fibroblast cell line cell that has the characteristics: Human ovary serous cyst adenocarcinoma cell line. Cell growth is slow. (Cell Line Ontology, CLO_0051443)

Genes (90):
ABI1, ACACA, ADAM12, AKAP12, ALPK2, ARFGEF1, ATM, ATR, ATRX, AURKC, BCL2, BCR, BTRC, C1QTNF12, CACNB2, CAMKK2, CDKL5, CEP43, CHD9, CLTCL1, COQ8A, CSF3R, CSNK2A2, CSPG4, DDR2,
DYRK4, EIF2AK3, EIF4G1, EPHA6, EXT1, FLI1, FLNA, FN1, GLG1, GRAMD1B, GRIA3, GRIN2B, GUCY2C, HNF1A, HSP90AA1, HSP90B1, ILK, ITPR2, JUND, KALRN, KAT6B, KDM5A, KMT2C, LRP2, MAML3,
MAP3K14, MAPK14, MAPKAPK3, MAST4, MECOM, MLLT3, MYC, MYH1, MYLK, MYLK3, MYO18B, MYO3B, NCAM1, NEK3, NFIA, NPM1, NPR1, NR1H2, OBSCN, PAX3, PDCD11, PDE4DIP, PGR, PRAME, PRKDC,
RECQL4, ROBO2, RYK, SEPTIN5, SMAD2, SSU72, STK31, TLR3, TMEM123, TP53, TRIM33, TTN, VEGFC, VRK3, WNK1
